Organism: Homo sapiens
Source: miEAA, miRTarBase mature

microRNAs (1):
hsa-miR-124-3p

microRNA set: SLC1A3
